# MIR138 (human)

Organism: Homo sapiens
Source: Enrichr library TRANSFAC and JASPAR PWMs
Set type: genes with a predicted binding motif of a transcription factor near the promoter
Resource: http://jaspar.genereg.net/html/DOWNLOAD/

Genes (1355):
MARCHF10 SEPTIN10 SEPTIN3 SEPTIN5 SEPTIN9 A1BG A2M AAR2 ABCB9 ABCD1 ABCD2 ABHD3 ABR ABTB1 ACAN ACAT2 ACOT11 ACOT7 ACSL1 ACSS1 ACTC1 ACTL7B ACTN3 ACTR10 ACTRT2
ACVR2A ACVRL1 ADAMTS5 ADGRB1 ADGRE5 ADGRL1 ADIRF ADPRHL1 ADRA1A AFAP1L2 AGAP11 AGAP4 AGAP7P AGAP9 AIG1 AK4 AKAP12 AKNA AKT1 AKT1S1 ALG12 ALKBH2 ALPP ALS2CL AMDHD2
AMH ANAPC11 ANK1 ANKRD2 ANKRD30A ANKRD33B ANKRD9 ANXA11 AP2A2 AP2M1 AP3M2 AP5Z1 APBA2 APBB2 APC2 APOBEC3D APOC1 APOC3 APRG1 AQP1 AQP3 AQP7 ARFGAP2 ARFGEF2 ARHGAP22
ARHGAP33 ARHGAP44 ARHGEF7 ARL15 ARL4C ARL4D ARMC5 ARRDC2 ASH2L ASIC1 ASIC3 ASRGL1 ATG16L2 ATP2A2 ATP2B3 ATP5F1A ATP5MC2 ATP5MK ATP5PD ATP7B ATPAF2 ATRIP B3GLCT B3GNT8 B4GALNT2
BACH2 BAD BASP1 BATF2 BCAP31 BCAR1 BCAS1 BCAT2 BCL2L12 BCL2L14 BCL6 BCL9L BCOR BCORL1 BEST1 BEST3 BGN BHLHE23 BICD2 BMF BMPR1A BPIFB2 BRAF BRICD5 BRIX1
BRMS1 BROX BTBD16 BTBD9 BTN2A2 BTNL8 BTNL9 C10orf95 C14orf180 C14orf93 C17orf100 C17orf107 C19orf47 C19orf73 C1orf226 C1QL2 C1QTNF4 C1QTNF8 C20orf141 C3 C3orf18 C4A C4B C7orf33 C8orf82
CA14 CA4 CA5A CACNA1B CACNA1F CACNA2D4 CACNG8 CALCB CALCOCO2 CALCR CALHM6 CALML5 CALN1 CAMK4 CAMKK1 CAMKV CAPN10 CAPN11 CAPN2 CAPN5 CAPNS2 CARD10 CARHSP1 CARMIL1 CASP2
CAST CBLN3 CBX4 CBX5 CCDC154 CCDC183 CCDC22 CCDC25 CCDC28B CCDC34 CCDC6 CCDC7 CCDC88C CCL15 CCL19 CCM2 CCNI2 CCR10 CCS CCT7 CD101 CD47 CD59 CD79B CDCA5
CDHR5 CDK20 CDKN1C CDKN2D CDPF1 CEND1 CENPM CEP135 CEP95 CERK CFAP119 CFAP184 CFAP46 CFAP52 CFLAR CHD1L CHD6 CHID1 CHRDL1 CHRM3 CHRND CHST7 CHTF18 CIAO3 CILP
CITED1 CKAP2L CKMT2 CLDN4 CLEC11A CLEC3B CLEC4F CLIP4 CLPX CMTM1 CMTR2 CNOT11 CNOT6L CNOT7 CNPPD1 CNTN5 COG8 COL18A1 COL4A4 COL6A1 COLEC12 COMMD3 COMMD3-BMI1 COMP COQ6
COX6A2 COX7A1 COXFA4L2 CPLANE2 CPT1B CRABP1 CRACR2A CRACR2B CREB5 CRYAB CSN3 CSNK1D CSNK2B CSRP3 CST3 CST5 CST9 CTAG1A CTAG1B CTAG2 CTBP2 CTDP1 CTPS1 CTRB2 CXCL12
CXCL13 CXCR5 CYB561A3 CYLD CYP2A7 CYP2B6 CYP4X1 DACH2 DBH DBNDD1 DBX2 DCAF11 DCAF16 DCST1 DDO DDX39B DDX4 DECR2 DEF6 DEFA1 DEFA1B DEFA3 DEFB1 DEFB103A DEK
DENND2A DEPDC4 DERL1 DGAT2 DGKQ DGKZ DICER1 DIDO1 DIO1 DIP2A DIPK2A DIRAS1 DLD DLG4 DLGAP4 DNAH1 DNAJC28 DNASE1L2 DNASE2 DNHD1 DNMT3A DOCK11 DOCK2 DOCK5 DOHH
DOK3 DPAGT1 DPEP1 DPEP2 DPP6 DRC12 DTX3 DUS2 DUSP12 DUSP6 DXO EBF2 EBF3 ECE1 ECE2 ECEL1 ECHDC3 EFEMP2 EFL1 EFNA4 EGR3 EHD1 EIF4EBP3 EIF5AL1 ELF5
ELFN1 ELMO1 ELMOD3 ELN EMC6 EMD EML3 ENGASE ENPP6 ENTHD1 ENTPD2 ENTREP3 EOLA1 EOLA2 EPB41L5 EPC2 EPHA1 EPHX1 EPS8L2 ERBB2 ERG ERLIN2 ERN2 ESCO2 ESPN
EXOSC4 F8A1 FABP3 FABP5 FADD FAHD1 FAM131A FAM151B FAM178B FAM180A FAM20C FAM25A FAM25BP FAM25C FAM25G FAM76B FAM89B FASN FAXC FBP2 FBXL16 FBXL22 FBXL6 FBXL7 FBXL9P
FBXO10 FBXO27 FBXO33 FBXO44 FCGRT FDX1 FDX2 FDXACB1 FES FFAR3 FGF1 FGF18 FGFR1OP2 FGFR3 FIGN FKBP8 FLCN FLI1 FMO1 FNDC1 FNDC5 FOLR1 FOXJ1 FRMD1 FSCB
FSIP1 FUT6 FUT8 FXYD1 FXYD2 FXYD3 FZD2 GAA GAB4 GABRA1 GABRA2 GABRB2 GABRP GABRQ GADD45A GADD45G GAGE1 GAL3ST2 GAL3ST4 GALK1 GALNT9 GANAB GAPDH GATA1 GATD3
GBA1 GBE1 GCG GCHFR GDI1 GEM GET1 GFI1B GFOD2 GGA3 GGACT GGT1 GGT5 GHDC GHSR GIGYF1 GIT1 GJA4 GJC2 GLP1R GLUL GMPPA GNG2 GNGT1 GNPTG
GNRH2 GOLGA3 GPAT2 GPAT4 GPER1 GPIHBP1 GPR137 GPR153 GPR162 GPR179 GPR78 GPRC5C GPS1 GPX2 GRB10 GRB14 GREM2 GRIA1 GRIA4 GRIK5 GRIN2D GRK1 GRN GRPEL1 GSDMD
GSE1 GSTM2 GTF2A1 GTF2A1L GTPBP10 H1-8 H2AC11 H2AC13 H2AC6 H3C14 H3C15 HAGHL HARS2 HAS3 HAUS7 HCP5 HDAC10 HDAC9 HELZ2 HEMK1 HENMT1 HEPN1 HHATL HIF3A HIRA
HIVEP3 HLA-B HLA-DMB HLCS HMGB3 HORMAD2 HOXA7 HOXC6 HOXD13 HOXD9 HRCT1 HS3ST3B1 HSD17B6 HSD17B8 HSF2BP HSP90AB1 HSPA12A HSPA1L HSPA4 HSPB2 HSPB7 HSPE1 HSPE1-MOBKL3 HTATIP2 HUS1B
HYAL4 IDH1 IDH2 IDO2 IER3 IER5L IGFBP1 IGFL2 IKBKE IKZF5 IL15 IL18BP IL1R2 IL2RB IL32 IL6R INA INPP4B INPP5A INPP5D INS INS-IGF2 INSC INTS11 IP6K3
IPO4 IQCB1 IQGAP2 IQGAP3 IRF5 IRGQ IRX1 ISG20 ITGAX ITGB2 ITIH1 ITIH5 ITPRIP JDP2 JMJD8 KAZN KCNE3 KCNH2 KCNJ12 KCNJ14 KCNK4 KCNK7 KCNN2 KCNN4 KCNQ1
KCNQ2 KDELR1 KDM5C KDM6B KIAA0232 KIAA1549L KIF3A KLF10 KLF11 KLF13 KLHL30 KREMEN2 KRIT1 KRT73 KRT83 KRT85 KRTAP10-11 KRTAP10-8 KRTAP10-9 KRTAP12-4 KRTAP19-6 KRTAP4-2 KRTAP5-9 KRTAP7-1 KRTCAP3
KSR1 LAMA3 LAMA5 LAT LAX1 LBP LCMT1 LCN1 LCN10 LCP2 LDLRAD4 LEMD2 LHX3 LHX5 LHX9 LIMCH1 LIN28A LINC00482 LINC01465 LINC01565 LINC02693 LINC02897 LLGL1 LMBR1L LMO2
LMTK1 LOC100128071 LOC100131199 LOC100500938 LOC100505503 LOC388588 LOC389333 LOC441617 LOC441869 LOC645781 LOXL2 LPCAT1 LRP5L LRR1 LRRC10B LRRC15 LRRC37A3 LRTM2 LSS LTA LVRN LY6D LY6G6C LY6S-AS1 LYAR
LYNX1 MAD2L2 MAFA MAGEA4 MAGIX MAMDC4 MAML2 MAMLD1 MAMSTR MAN2A2 MANSC1 MAP7 MAPK1 MAPK12 MARCKSL1 MAST4 MATN1 MAX MB21D2 MBLAC1 MBNL3 MBOAT7 MC2R MCF2L MCM8
MCRIP1 MECOM MED29 MEFV MEOX1 MEOX2 METAP1D METTL25B METTL26 MFNG MGAT1 MICALL1 MICALL2 MIEN1 MIER3 MIMS2 MINK1 MIPEP MIR1-1HG MKNK1 MLLT11 MMP9 MOV10 MOV10L1 MPDU1
MPG MPIG6B MPPED2 MPST MRAP2 MRGPRE MRM1 MROH1 MRPL23 MRPL38 MRPL40 MRPL55 MRPS18B MRPS23 MSI2 MT1X MTA1 MTDH MTFP1 MTMR1 MTRFR MTRNR2L4 MTSS2 MUC5B MXI1
MXRA5 MYDGF MYL4 MYLIP MYLK3 MYNN MYO15A MYO1C MYO1F MYO1G MYO9B NAA20 NAAA NAB1 NADK NADK2 NAT1 NAT14 NAV2 NBEA NCAPG2 NCAPH2 NCCRP1 NCMAP NCR1
NDEL1 NDRG4 NDUFA7 NDUFAF5 NDUFV3 NECTIN2 NEK6 NEO1 NEURL1 NEUROD2 NFAM1 NFIB NFU1 NGB NGF NIBAN1 NIBAN2 NIBAN3 NIT2 NKX6-1 NLGN2 NLRP1 NLRP11 NLRP12 NOP14
NOS1 NOTCH4 NPAP1 NPHP3 NPRL3 NPTXR NQO2 NRARP NRG3 NRN1 NRTN NRXN1 NSD2 NSFL1C NT5C2 NTAN1 NTN3 NUDT22 NXF1 OAS3 ODAPH ODC1 ODR4 OLFM2 OLFML3
OPALIN OPLAH OPRL1 OR2L13 OR4F13P OR52B4 OST4 OXER1 P2RX3 P3H4 PAF1 PAGE4 PALM PALM2AKAP2 PANX1 PAPLN PAPSS2 PARVG PAX7 PC PCDH7 PCDHB16 PCP4 PCSK6 PCTP
PDCD11 PDCD2 PDCD5 PDE6B PDGFB PDIA2 PDLIM2 PDLIM4 PDYN PDZD4 PEX5L PEX7 PFDN2 PFKFB3 PFN2 PGAM2 PGAP2 PGBD1 PGC PGF PGLYRP2 PHLDA2 PHLDB2 PI4KA PIDD1
PIGN PIK3R5 PITPNM3 PJA1 PKD2 PLA2G7 PLAC4 PLCH2 PLEC PLEKHF1 PLEKHG4 PLEKHG5 PLEKHG6 PLXNA4 PLXNB1 PLXNB3 PMEPA1 PNMT PNPLA6 PODNL1 POFUT2 POLA2 POLD1 POLH POLR2B
POLR2L POLR3G POMGNT2 POP1 POU2F2 POU4F1 PPIG PPIL6 PPP1R13B PPP1R14C PPP1R16B PPP1R18 PPP1R9B PPP2R1B PPP2R2B PPP2R2C PRAF2 PRDM8 PRF1 PRG3 PRKACG PRKAR1B PRKCA PRKX PROCA1
PROP1 PRR18 PRR22 PRR4 PRRX1 PRSS12 PRSS23 PRSS55 PRTN3 PRUNE1 PRX PSCA PSD4 PSG1 PSG2 PSG5 PSMA1 PSMB7 PSMC3IP PSMC4 PTAFR PTCHD1 PTGDS PTGER1 PTPN2
PTPN6 PTRH1 PUS1 PVALB PWWP2B PYY QARS QRICH1 QTRT1 RAB11FIP3 RAB12 RAB27B RAB3IP RAB5C RABL2B RAC2 RALB RALGDS RAP1A RARA RASA1 RASL12 RASSF1 RBBP8NL RBM47
RBM4B RCAN1 RCCD1 RDX REEP4 REPIN1 RETREG2 REXO1 RFC4 RFPL2 RFPL3 RFX4 RFXANK RGL1 RGL4 RGPD5 RGPD8 RGS12 RHBDF1 RHOA RHOT2 RHOXF2 RHOXF2B RIC1 RIDA
RNF167 RNF41 RNF6 RO60 ROCK1 ROR2 RPL13A RPL27A RPL28 RPL36AL RPL7 RPL7L1 RPL8 RPP38 RPS11 RPS17 RRAS2 RSPH9 RTBDN RTN4R RUBCN RUFY1 RUFY4 RUNX3 RUSC1
RUVBL2 S100A10 S100A6 S100B SAA1 SACK1H SACS SAFB SAMD4A SAR1A SBNO2 SBSPON SCAMP3 SCAP SCARF2 SCD SCHIP1 SCMH1 SCN4A SCN5A SCNN1B SCNN1G SCO2 SCRN1 SCUBE1
SDC2 SDC3 SDHAF1 SEC61B SEC63 SEL1L3 SEMA4C SEMA7A SEPHS2 SERPINA1 SERPINA12 SERPIND1 SEZ6L2 SF3A2 SF3A3 SFTA2 SFXN3 SH2B2 SH2D3C SH2D4B SH3BP2 SH3PXD2A SH3TC2 SHANK1 SHANK2
SHISAL1 SIGIRR SIRT5 SKAP2 SLAIN1 SLC12A3 SLC12A5 SLC13A2 SLC16A13 SLC16A14 SLC16A8 SLC18A2 SLC22A7 SLC25A29 SLC25A34 SLC26A11 SLC26A2 SLC29A2 SLC2A2 SLC2A4 SLC2A5 SLC2A8 SLC30A2 SLC33A1 SLC34A2
SLC34A3 SLC35A1 SLC35D3 SLC35E2A SLC35E2B SLC35G6 SLC38A3 SLC38A7 SLC39A12 SLC44A4 SLC4A1 SLC52A2 SLC67A1-AS SLC6A12 SLC7A10 SLC7A4 SLC8A2 SLCO4A1 SLIT1 SLITRK2 SMARCA4 SMG1 SNRPD2 SNTG1 SNX10
SNX20 SNX27 SOAT2 SOCS6 SORBS2 SORBS3 SOX21 SPA17 SPAG11A SPAG11B SPATA20 SPATA3 SPEM1 SPHK1 SPIDR SPINK4 SPNS2 SPOCK1 SPRED1 SPTB SPTBN5 SRPRB SRRD SRRM5 SRSF2
SSNA1 ST3GAL3 ST6GAL2 ST6GALNAC4 STAB1 STAG1 STK40 STRA6 STRADA SUMO3 SUPT4H1 SYNE1 SYNGR3 SYT1 SYTL2 SZT2 TAF8 TAPBPL TBR1 TCEA1 TCEA2 TCEAL6 TCF19 TCIRG1 TCP11L2
TEAD4 TEKTIP1 TEX14 TEX19 TEX264 TEX29 TEX35 TFAP2A TFDP1 TFPT TGFB1 TGM5 THAP4 THEM5 THOC1 THOC3 THOC6 TIMM29 TIMP1 TIRAP TJP2 TKT TLE1 TM4SF5 TM6SF1
TM7SF2 TMBIM1 TMEM106C TMEM127 TMEM132E-DT TMEM198 TMEM244 TMEM253 TMEM273 TMEM40 TMEM41A TMEM63B TMEM74 TMEM86B TMEM88 TMPRSS2 TMT1B TMX1 TNFAIP2 TNFRSF6B TNIK TNIP3 TNNI2 TNNI3K TNPO2
TOMM5 TOR3A TP53 TP53AIP1 TP73 TPI1 TPM3 TPO TPRG1L TPSAB1 TPSB2 TPSD1 TRABD2A TRAF5 TREH TREM2 TREML4 TREX1 TRIM10 TRIM15 TRIM67 TRIM69 TRMT61A TRPM2 TRPT1
TRPV1 TRPV2 TRPV3 TSHZ1 TSNARE1 TSPAN32 TSPAN4 TTC39A TTLL9 TTYH1 TUBA3D TUBA3E TUBB2B TUBB4A TUBD1 TUBGCP5 TWNK TXNRD3 TYMSOS UBA1 UBA2 UBAP1 UBC UBE2C UBE2H
UBL4B UBL5 UBTD2 UCN UCP2 UMODL1 UNC13D UNC5A UNC5CL UNC93A UPF2 UPF3B UPP2 USP18 USP20 USP29 USP36 USP6NL VAMP5 VASH1 VKORC1 VMA12 VNN1 VPREB1 VPREB3
VPS16 VPS18 VWC2 WDR4 WDR53 WDR55 WDR7 WDR73 WFDC11 WNT10A WSCD2 XCL2 XPO7 XRCC3 YBX3 YIPF2 YPEL4 YWHAZ ZBTB12 ZBTB18 ZBTB4 ZBTB40 ZBTB8B ZC3H7B ZCCHC14
ZFP2 ZFP41 ZFP57 ZFP82 ZGPAT ZMYND15 ZNF133 ZNF135 ZNF214 ZNF217 ZNF222 ZNF320 ZNF324 ZNF326 ZNF34 ZNF396 ZNF414 ZNF449 ZNF451 ZNF501 ZNF529 ZNF610 ZNF692 ZNF700 ZNF763
ZNF766 ZNRF4 ZSCAN31 ZSCAN4 ZZEF1
